# TESK2

Organism: Homo sapiens
Source: miEAA, NPInter mature

microRNAs (6):
hsa-miR-136-3p hsa-miR-516a-3p hsa-miR-516b-3p hsa-miR-556-3p hsa-miR-877-3p hsa-miR-93-3p
